Gene set: Hydrogen sulfide
Species: Homo sapiens
Database: Harmonizome dataset HMDB Metabolites of Enzymes
Description: A sulfur hydride consisting of s single sulfur atom bonded to two hydrogen atoms. A highly poisonous, flammable gas with a characteristic odour of rotten eggs, it is often produced by bacterial decomposition of organic matter in the absence of oxygen. (Chemical Entities of Biological Interest Ontology, CHEBI_16136)
Link: http://www.hmdb.ca/metabolites/HMDB03276
Set type: metabolite
Association: protein-metabolite associations by manual literature curation
Measurement: association by literature curation

Genes (27):
CBS, CTH, CYP19A1, CYP1A1, CYP1A2, CYP1B1, CYP2A13, CYP2A6, CYP2A7, CYP2B6, CYP2C18, CYP2C19, CYP2C8, CYP2C9, CYP2D6, CYP2E1, CYP2F1, CYP2J2, CYP2S1, CYP3A4, CYP3A43, CYP3A5, CYP3A7, CYP4B1, CYP4X1,
CYP4Z1, LIAS
